lactate biosynthetic process
Gallus gallus, Gene Ontology annotations

The chemical reactions and pathways resulting in the formation of lactate, the anion of lactic acid.

Identifier: GO:0019249
Synonyms: lactate anabolism; lactate biosynthesis; lactate formation; lactate synthesis
Parent terms: is a lactate metabolic process; is a monocarboxylic acid biosynthetic process
Aspect: biological process
Evidence codes: IEA electronic annotation

Genes annotated directly (1):
- PARK7 (Parkinsonism associated deglycase): involved in, IEA
